Disease: spermatogenic failure 71
Species: Homo sapiens
Database: Alliance of Genome Resources disease annotations
Description: A spermatogenic failure characterized by nonobstructive azoospermia that has material basis in homozygous mutation in the ZSWIM7 gene on chromosome 17p12.
Identifier: DOID:0070570
Synonyms: SPGF71
Parent terms: is a autosomal recessive disease; is a spermatogenic failure
Evidence codes: IAGP association of genotype and phenotype

Associated genes (1):
- ZSWIM7 (zinc finger SWIM-type containing 7): implicated, IAGP
